Organism: Homo sapiens
Source: Rat Genome Database Pathway Ontology annotations
Evidence codes: TAS traceable author statement

Genes annotated directly (15):
- BOLA3 (bolA family member 3): TAS PMID:25245479
- FDX2 (ferredoxin 2): TAS PMID:25245479
- LYRM4 (LYR motif containing 4): TAS PMID:25245479
- ISCA2 (iron-sulfur cluster assembly 2): TAS PMID:25245479
- HSCB: TAS PMID:25245479
- NFU1 (NFU1 iron-sulfur cluster scaffold): TAS PMID:25245479
- NUBPL: TAS PMID:25245479
- GLRX5 (glutaredoxin 5): TAS PMID:25245479
- NFS1 (NFS1 cysteine desulfurase): TAS PMID:25245479
- HSPA9 (heat shock protein family A (Hsp70) member 9): TAS PMID:25245479
- ISCA1 (iron-sulfur cluster assembly 1): TAS PMID:25245479
- ISCU (iron-sulfur cluster assembly enzyme): TAS PMID:25245479
- FDX1 (ferredoxin 1): TAS PMID:25245479
- FDXR (ferredoxin reductase): TAS PMID:25245479
- IBA57 (iron-sulfur cluster assembly factor IBA57): TAS PMID:25245479

Pathway: mitochondrial iron-sulfur cluster protein biogenesis pathway
The mitochondrial pathway consists of the synthesis of [2Fe-2S] clusters on scaffold proteins, cluster transfer and formation of mitochondrial [2Fe-2S] proteins, and the synthesis of 4Fe-4S] clusters and the formation of [4Fe-4S] proteins. The first two steps are required for the mitochondrial export and the biogenesis of cytosolic and nuclear Fe-S proteins. This arm of the pathway is usually referred to as the 'core'.
Identifier: PW:0002635
Parent terms: is a iron-sulfur cluster protein biogenesis pathway
